Disease: epilepsy, familial adult myoclonic, 6
Species: Homo sapiens
Database: GenCC gene-disease validity submissions
Identifier: MONDO:0054846

Genes (1):
- TNRC6A (trinucleotide repeat containing adaptor 6A): limited (unknown, Labcorp Genetics (formerly Invitae)) PMID:29507423 PMID:30351492; limited (autosomal dominant, PanelApp Australia) PMID:29507423 PMID:33040085
